microRNA set: natural killer cell tolerance induction (GO:0002519)
Species: Homo sapiens
Database: miEAA, GO Annotations indirect mature

microRNAs (55):
- hsa-miR-10a-5p
- hsa-miR-10b-5p
- hsa-miR-122-5p
- hsa-miR-124-3p
- hsa-miR-1251-3p
- hsa-miR-1273h-5p
- hsa-miR-143-5p
- hsa-miR-149-3p
- hsa-miR-1825
- hsa-miR-1827
- hsa-miR-218-5p
- hsa-miR-22-3p
- hsa-miR-296-3p
- hsa-miR-302c-3p
- hsa-miR-30b-3p
- hsa-miR-30c-1-3p
- hsa-miR-30c-2-3p
- hsa-miR-3122
- hsa-miR-3135b
- hsa-miR-335-5p
- hsa-miR-339-5p
- hsa-miR-3620-3p
- hsa-miR-3652
- hsa-miR-3689a-3p
- hsa-miR-3689b-3p
- hsa-miR-3689c
- hsa-miR-3913-5p
- hsa-miR-4430
- hsa-miR-4493
- hsa-miR-450a-1-3p
- hsa-miR-455-3p
- hsa-miR-4728-5p
- hsa-miR-500b-3p
- hsa-miR-504-3p
- hsa-miR-520f-3p
- hsa-miR-5582-5p
- hsa-miR-605-3p
- hsa-miR-6089
- hsa-miR-6126
- hsa-miR-6513-5p
- hsa-miR-6770-5p
- hsa-miR-6773-3p
- hsa-miR-6779-5p
- hsa-miR-6780a-5p
- hsa-miR-6785-5p
- hsa-miR-6788-5p
- hsa-miR-6799-5p
- hsa-miR-6808-5p
- hsa-miR-6879-3p
- hsa-miR-6883-5p
- hsa-miR-6893-5p
- hsa-miR-7106-5p
- hsa-miR-887-5p
- hsa-miR-92a-3p
- hsa-miR-940
